Organism: Homo sapiens
Source: ChEA3 tissue library, other lower GI
Content: genes co-expressed with the factor in samples of this tissue

Co-expressed genes (300):
SEC22A, PAPOLG, HAUS3, ZNF197, DNTTIP2, SCAF11, DCAF10, REST, AP4E1, RBM41, ZNF667, AGO3, ZFP14, CCDC66, DBT, MRPL42, TOGARAM1, TMEM68, SMU1, USP33, ZNF432, CCNT2, GTPBP10, THAP12, CNOT7,
HOOK3, SENP6, RAB2B, SCAI, ZNF260, PTBP2, KLHL28, STYX, ZNF546, SUZ12, ZNF568, ZNF431, PRPF40A, ZMYM1, KRIT1, PIK3C2A, FBXO22, CEP57L1, PHIP, ORC2, CEP97, DTWD2, ZFP30, N4BP2L2, PPIP5K2,
CENPI, ZFYVE16, GEN1, CCNT1, STIL, CEP85L, SLC30A6, DDHD2, TMTC3, ACVR2B, ZNF287, RUFY2, AEBP2, APPBP2, CFAP97, RIOK2, NGLY1, ZMYM6, ZCCHC4, OTUD6B, CTDSPL2, RDX, HECTD2, PHC3, SMC5,
ZNF675, TRPM7, UACA, ARID4A, ZNF148, NPAT, BCLAF1, SOCS4, EFCAB7, ZNF264, GPBP1, KTN1, SP4, GPR180, ARPP19, TRIM33, TAF2, ZYG11B, CDC27, ZNF780B, ZNF300, ETAA1, SLC30A7, PAWR, HACE1,
MTMR9, JMY, EVI5, RO60, ZGRF1, SNRNP48, TMEM33, RC3H1, NSD3, G2E3, ZNF326, KPNA3, DNM1L, ZBTB41, GCFC2, DCUN1D1, CERT1, DGKH, ELMOD2, U2SURP, APPL1, ZNF24, ICE2, RFTN2, SPDYA,
PPP1R12A, TRIM13, RASA2, MTX3, PIK3CA, RP11-382A20.3, ZNF624, ZNF654, GPR137C, NEK4, TMEM184C, DCUN1D4, TMEM135, PRKCI, TRIM59, CEP290, SDE2, NUP58, TTC33, PKN2, ZNF184, ZNF14, NHLRC2, ZFAND4, B3GLCT,
RCHY1, SREK1, PHF6, ZNF268, RB1CC1, PTAR1, NAA30, DPY19L1P1, SUV39H2, ZNF354C, ZNF180, MANEA, PCDHB19P, ERGIC2, ITCH, ZFP1, DCLRE1A, ZNF285, KLHL7, WDR36, RUFY3, SMARCAD1, NAA25, TNPO1, MIB1,
KRR1, GMFB, ZNF644, HERC4, TMEM170B, TRMT11, ATP7A, ATP11C, FEZ2, ZNF615, CLOCK, UBA6, THOC2, GNPDA2, NEDD1, DCAF16, RBM39, OSBPL8, ZNG1A, TASOR, LTN1, STAM2, RBL1, ZNF510, ZNF43,
CTD-2561J22.2, LIN9, PSMD12, ZDHHC21, SLC33A1, CRPPA, NAA15, GULP1, TAS2R14, EXOC5, CACUL1, PYGO1, RIF1, TMEM106B, MATCAP2, RBM26, LNPEP, ZNF17, ATRX, CREBRF, USP37, ARID4B, RNGTT, KIF2A, TUBE1,
FAM76B, CEP83, SLC39A10, CNEP1R1, PDIK1L, ZNF709, SANBR, TMEM243, DCP2, BDP1, INTS8, MTBP, ZC3HAV1L, ZKSCAN1, PTPN4, BTBD8, SMAD5, ZBTB33, BAG4, ZNF799, CARF, FRS2, CHML, FERRY3, SMARCA5,
TYW5, RICTOR, USF3, NAA16, TAS2R20, DNAJB14, ZBTB37, LRRC40, MAP3K2, DHX36, CHIC1, ABCE1, PTPDC1, NUFIP2, UFL1, WDR44, IPO11, ARL5B, AQR, UBXN7, YOD1, DNA2, UBE2W, SMIM13, RLF,
ZFC3H1, TRIP11, KLHL8, PCNX4, TAPT1, ZNF826P, ZNF732, ZNF678, IFT80, USP8, DCAF17, ABHD18, LARP4, SAMTOR, CTAGE7P, ALG6, ODR4, ZMYM5, FOXN2, GAS2L3, YIPF6, LATS1, GPLD1, ZDHHC17, EIF4E

Transcription factor: ZNF639 (zinc finger protein 639)
